LCP2 (Homo sapiens): relations recorded in curated interaction databases

LCP2 interacts with APP (BioGRID) [PMID 21832049]; BLNK (IntAct/HPRD) [PMID 9697839, 12176364, 12773374]; CBL (BIND/IntAct/DIP/BioGRID/HPRD) [PMID 9716598, 10204582, 10477741, 19523899, 19635790]; CD22 (HPRD) [PMID 15668918]; CD2AP (IntAct/DIP) [PMID 19523899]; CD6 (IntAct) [PMID 24584089]; CLNK (HPRD) [PMID 10562326]; CSK (IntAct) [PMID 15929943]; DNM2 (IntAct/DIP) [PMID 19523899]; EGFR (IntAct/BioGRID) [PMID 24658140, 25402006, 31980649]; ELOVL6 (IntAct/BioGRID) [PMID 32296183]; ERBB2 (BioGRID) [PMID 22973453]; ERBB3 (BioGRID) [PMID 22973453]; ERBB4 (BioGRID) [PMID 22973453]; FCER1G (HPRD) [PMID 10469124]; FCGR1A (IntAct) [PMID 9716598]; FXR2 (IntAct/BioGRID) [PMID 21516116, 25416956, 31515488, 32296183]; FYB1 (IntAct/DIP/BioGRID/HPRD) [PMID 9115214, 9207119, 10497204, 10570256, 10671560, 10747096 and 4 more]; FYN (IntAct/HPRD) [PMID 9047237, 15929943]; GAB1 (IntAct) [PMID 12773374]; GAB2 (IntAct) [PMID 12176364]; GAB3 (IntAct) [PMID 12773374]; GOLGA2 (IntAct/BioGRID) [PMID 25416956, 32296183]; GRAP2 (BIND/IntAct/DIP/BioGRID/HPRD) [PMID 10021361, 10224278, 10820259, 12176364, 12496419, 12773374 and 13 more]; GRB2 (IntAct/BioGRID/HPRD) [PMID 7706237, 8695800, 8995445, 9565634, 9716598, 10204582 and 10 more].
LCP2 interacts with HAVCR2 (IntAct) [PMID 26492563]; HCK (IntAct/HPRD) [PMID 12029088]; HMGN1 (IntAct/BioGRID) [PMID 30021884]; ICOS (IntAct) [PMID 27135603]; ITK (BIND/IntAct/DIP/BioGRID/HPRD) [PMID 10556826, 10636929, 12190313, 15388330, 17420479, 21725281]; KRT8 (IntAct/BioGRID) [PMID 30021884]; LAT (IntAct/BioGRID/HPRD) [PMID 9489702, 10469124, 10811803, 15029250, 23514740, 24584089]; LCK (IntAct/HPRD) [PMID 8702662, 10556826, 21725281]; LMNA (BioGRID) [PMID 24623722]; LNX1 (IntAct/BioGRID) [PMID 32296183]; LYN (BIND/BioGRID/HPRD) [PMID 10026222, 10469124]; MAP4K1 (IntAct/HPRD) [PMID 11487585, 15100220]; MAP4K3 (IntAct) [PMID 21983831]; NCK1 (BIND/IntAct/BioGRID/HPRD) [PMID 9846482, 10229072, 10747096, 15388330, 15558067, 15668918 and 5 more]; NCK2 (IntAct/BioGRID) [PMID 25416956, 26871637, 32296183]; NHLRC2 (BioGRID) [PMID 30397336]; PAG1 (BioGRID/HPRD) [PMID 10790433]; PIK3R1 (IntAct/BioGRID) [PMID 15388330, 15929943, 21282515]; PJA1 (BioGRID) [PMID 21461837]; PLCG1 (IntAct/BioGRID/HPRD) [PMID 7706237, 9341187, 9846482, 11390650, 15929943, 16467851 and 1 more]; PLCG2 (BIND/HPRD) [PMID 10469124]; PRAM1 (BioGRID/HPRD) [PMID 11301322]; PRKCQ (IntAct) [PMID 21983831]; PTPN23 (IntAct/DIP) [PMID 19523899]; PTPN6 (BioGRID/HPRD) [PMID 8760799, 9765283].
LCP2 interacts with PTPRC (HPRD) [PMID 8703037]; SH3GL2 (IntAct/BioGRID) [PMID 21900206]; SH3RF1 (BioGRID) [PMID 32296183]; SHB (BioGRID/HPRD) [PMID 12084069]; SHC1 (IntAct/BioGRID/HPRD) [PMID 9716598, 9872323]; SRC (IntAct) [PMID 15929943]; STAM (IntAct) [PMID 17235283]; STAM2 (IntAct/BioGRID) [PMID 17235283, 25416956, 32296183]; STAMBP (IntAct) [PMID 12773374]; SYK (BioGRID/HPRD) [PMID 10469124, 15388330, 22267732]; TNK2 (BioGRID) [PMID 28188290]; TRAT1 (BioGRID) [PMID 10790433]; TXK (HPRD) [PMID 8702662]; USP8 (IntAct/DIP) [PMID 12176364, 12773374, 19523899]; VAV1 (BIND/IntAct/BioGRID/HPRD) [PMID 8673706, 8703037, 9047237, 9341187, 9846482, 10347175 and 2 more]; VAV3 (HPRD) [PMID 14757747, 15708849]; WAS (BioGRID/HPRD) [PMID 10747096]; WNK1 (IntAct) [PMID 20936779]; YBX1 (BioGRID) [PMID 21988832]; YWHAE (BioGRID) [PMID 16260042]; YWHAZ (IntAct/BioGRID) [PMID 17353368, 20936779]; ZAP70 (IntAct/BioGRID/HPRD) [PMID 8702662, 9047237, 12190313, 24584089].
LCP2 is in a complex with CBL (CORUM) [PMID 9489702, 9716598]; GRB2 (CORUM) [PMID 9489702, 9716598, 10469124]; ITK (CORUM) [PMID 17148460, 17420479]; LAT (CORUM) [PMID 9489702, 15696170, 16938345]; LCK (CORUM) [PMID 16938345]; LYN (CORUM) [PMID 10469124]; PIK3R1 (CORUM) [PMID 9489702]; PLCG1 (CORUM) [PMID 9489702, 15696170, 16938345, 17148460]; PLCG2 (CORUM) [PMID 10469124]; SHC1 (CORUM) [PMID 9716598]; SOS1 (CORUM) [PMID 15696170]; VAV1 (CORUM) [PMID 9489702, 17148460].